# WDR34

Organism: Homo sapiens
Source: miEAA, NPInter mature

microRNAs (5):
- hsa-miR-185-3p
- hsa-miR-4306
- hsa-miR-224-5p
- hsa-miR-221-3p
- hsa-miR-4644
